RETREG1 (Homo sapiens): relations recorded in MSigDB transcription factor motif sets

RETREG1 has its expression controlled by FOXF2; FOXO3; KAT2B; MEF2A.